increased adenylate kinase activity
Schizosaccharomyces pombe, PomBase single-locus phenotype annotations

A molecular function phenotype in which the observed rate of adenylate kinase activity is increased.

Identifier: FYPO:0003641
Parent terms: is a increased catalytic activity; is a abnormal adenylate kinase activity

Genes whose perturbation gives this phenotype (1):
- adk1 (adenylate kinase Adk1): adk1+ (wild_type, Overexpression, Enzyme assay data) PMID:8496185
